BMPR1B
Homo sapiens, Harmonizome dataset PhosphoSitePlus Substrates of Kinases

bone morphogenetic protein receptor, type IB. This gene encodes a member of the bone morphogenetic protein (BMP) receptor family of transmembrane serine/threonine kinases. The ligands of this receptor are BMPs, which are members of the TGF-beta superfamily. BMPs are involved in endochondral bone formation and embryogenesis. These proteins transduce their signals through the formation of heteromeric complexes of 2 different types of serine (threonine) kinase receptors: type I receptors of about 50-55 kD and type II receptors of about 70-80 kD. Type II receptors bind ligands in the absence of type I receptors, but they require their respective type I receptors for signaling, whereas type I receptors require their respective type II receptors for ligand binding. Mutations in this gene have been associated with primary pulmonary hypertension. Several transcript variants encoding two different isoforms have been found for this gene. [provided by RefSeq, Feb 2012] (NCBI Entrez Gene Database, 658)

Link: http://www.ncbi.nlm.nih.gov/gene/658
Set type: kinase
Association: substrate-kinase associations from low-throughput or high-throughput phosphoproteomics data
Measurement: association by data aggregation

Genes (2):
SMAD1, SMAD2
